Organism: Canis lupus familiaris
Source: Gene Ontology annotations
Aspect: molecular function
Evidence codes: IBA biological aspect of ancestor; IEA electronic annotation

Genes annotated directly (3):
- ETF1 (eukaryotic translation termination factor 1): enables, IBA
- MTRF1: enables, IEA
- MTRF1L: enables, IEA

GO term: translation release factor activity, codon specific
A translation release factor that is specific for one or more particular termination codons; acts at the ribosomal A-site and require polypeptidyl-tRNA at the P-site.
Identifier: GO:0016149
Parent terms: is a translation release factor activity
